microRNA set: retromer tubulation complex
Species: Homo sapiens
Database: miEAA, miRPathDB GO Cellular component mature

microRNAs (2):
hsa-miR-410-3p, hsa-miR-497-3p
